GO term: negative regulation of peptidyl-tyrosine phosphorylation
Species: Bos taurus
Database: Gene Ontology annotations
Description: Any process that stops, prevents, or reduces the frequency, rate or extent of the phosphorylation of peptidyl-tyrosine.
Identifier: GO:0050732
Synonyms: down regulation of peptidyl-tyrosine phosphorylation; down-regulation of peptidyl-tyrosine phosphorylation; downregulation of peptidyl-tyrosine phosphorylation
Parent terms: is a negative regulation of protein phosphorylation; is a regulation of peptidyl-tyrosine phosphorylation
Regulates: negatively regulates peptidyl-tyrosine phosphorylation
Child terms with annotated genes: negative regulation of protein tyrosine kinase activity (3)
Aspect: biological process
Evidence codes: ISS sequence or structural similarity

Genes annotated directly (1):
- DMTN (dematin actin binding protein): involved in, ISS

Further genes annotated to more specific terms (3):
SOCS4, SOCS5, ZGPAT
